Deficit in grammar
Homo sapiens, Human Phenotype Ontology gene annotations

Deficit in grammar, including syntax and morphology.

Identifier: HP:0006977
Synonyms: Grammar-specific speech disorder
Parent terms: is a Language impairment

Genes with this phenotype in their diseases (10):
- CHMP2B (charged multivesicular body protein 2B): Progressive non-fluent aphasia (ORPHA:100070, very frequent)
- FOXP2 (forkhead box P2): Isolated childhood apraxia of speech (ORPHA:209908, frequent); childhood apraxia of speech (OMIM:602081)
- GALT (galactose-1-phosphate uridylyltransferase): Classic galactosemia (ORPHA:79239, frequent)
- GRN (granulin precursor): Progressive non-fluent aphasia (ORPHA:100070, very frequent)
- LRRC7 (leucine rich repeat containing 7): autosomal dominant intellectual developmental disorder 77 (OMIM:621415, 1/1)
- MAPT (microtubule associated protein tau): Progressive supranuclear palsy-progressive non-fluent aphasia syndrome (ORPHA:240112, very frequent); Progressive non-fluent aphasia (ORPHA:100070, very frequent)
- PSEN1 (presenilin 1): Progressive non-fluent aphasia (ORPHA:100070, very frequent)
- TMEM106B (transmembrane protein 106B): Progressive non-fluent aphasia (ORPHA:100070, very frequent)
- TREM2 (triggering receptor expressed on myeloid cells 2): Progressive non-fluent aphasia (ORPHA:100070, very frequent)
- VCP (valosin containing protein): Progressive non-fluent aphasia (ORPHA:100070, very frequent)
